Organism: Homo sapiens
Source: Harmonizome dataset Klijn et al., Nat. Biotechnol., 2015 Cell Line Gene Expression Profiles
Set type: cell line
Association: gene-cell line associations by differential expression of gene across cell lines
Measurement: gene expression by RNA-seq

High expression (847):
RBM39 LHPP ERGIC2 PIF1 INTS14 LINC00174 ZDHHC5 CTNND1 CPNE1 TMX2-CTNND1 SPG21 CEP250 SCAND1 NFS1 SLC16A13 PHF20 ARTN ADAM17 OAZ2 OAT SENP8 DPP8 KIF23 ERGIC3 MED19
TMEM248 ME1 ARIH1 ADGRA3 AAGAB WBP11 FADS1 EFL1 RBM12 ROMO1 DHX35 ZNF732 TIMM10 CC2D2A HACD3 ABCA11P RPL4 ZNF609 PIAS1 CLPX COPB1 TRRAP ZKSCAN5 ANP32A ASXL2
TMX2 DIS3L NCOA6 DSN1 TTI1 ICE2 NPTN CAST ALG10 CSNK1G1 RALGAPB SNAPC5 RUSF1 NF1 SLC30A3 CCDC91 NHLRC2 ALDH3A2 IQCH-AS1 SUN1 MPI MESD SLC5A2 GCLC YIPF4
PANK3 LOC100287896 PIGG SPATA31H1 RPRD1B TRIP4 FEM1B UQCC1 THAP10 PDAP1 TRPC4AP PSMD11 STAG3L4 EDC3 LOC100506286 PDP1 SACK1D SLC4A1AP KLHL5 ZNF419 SMURF1 BLOC1S4 TRAPPC12 TM9SF1 SCAMP2
LOC399900 DRC4 TYW1 ZNF655 SLC24A1 PDCD7 SLC9A8 PTPN9 PACSIN3 PIK3C2A PPIB ZBED8L FKBP2 LOC644794 ZNF721 PTPMT1 GALNT7 MAP2K5 HERPUD2 TRIM16L C11orf58 BBS4 PRSS8 CLIP4 CDRT4
TVP23C-CDRT4 PFN4 THSD4 XKR9 LDHB ARPC1A PKD1L2 SLC29A2 PSMA4 RABGEF1 URAHP SNX22 CNBD2 DLG5-AS1 EEF1AKMT2 MRFAP1L1 KHNYN CD276 SIN3A CYP51A1 DHX32 PAXX FAM217B SNUPN PKM
DHX15 MVD CTSC SDR39U1 LOC100129484 LTA4H DCLRE1A DLGAP1-AS2 TIPIN HEXA LRRC56 DHCR7 ZCCHC4 TMEM184A ARFGAP2 LMTK2 OTUB1 ARPC1B KRIT1 RANBP17 USP47 ACOT1 HOOK2 IPO8 BNIP2
PTCD1 RAB11A ZNF876P SLC2A12 PSMC3 IQCH MANBAL EDEM2 FAM219B TKT LTBR CLP1 ACTR5 OCIAD1 NDRG3 B9D1 RDH11 P2RX4 H2BC17 CFAP418 RCN2 CTBP1-DT LCA5 LOC145694 ZSCAN31
DPY19L4 DDX11-AS1 AKAP10 KBTBD4 FBXO22 FBXO22-AS1 C15orf61 KAT8 MAP2K1 SC5D DLG2 VKORC1L1 ZSCAN25 EPS8 ZNF337 PEX13 LIPT2 PGD ZNF718 LRP11 FZD6 NEO1 OST4 CTNNBL1 LCLAT1 MAN2C1
HIPK3 CCDC121 CYP51A1-AS1 RAET1E-AS1 SELENOI SNX1 NSD2 ZNF789 SMCR8 TNKS2-DT ACOX3 SHTN1 BOD1L1 PTK2 DCAF11 RPN2 LIPH ERG28 GTF3C2 ERLEC1 H2AJ AP1G2 MGST1 MEIOC CMTM6
ANP32CP NR2F6 DPH6 OSER1-DT FAM228B RNF208 ADHFE1 SRC ACAT2 HOMEZ ABHD16B SLC33A1 ZSWIM7 CYP1B1 MED28 ZNF394 INTS1 ATRAID PRKCH SYNE4 MPV17 ATG13 COMMD8 OSGIN1 LOC100289097
LRIG1 APLP2 AGBL5 ZNF624 SLC20A2 PPCDC NAA40 PFDN4 TM7SF2 MYH7B BAIAP2L1 HEXIM1 DOCK3 CORIN ACP7 IQANK1 CCNYL1 C17orf75 MYO9A ZWILCH TP53I3 ARFGEF2 TVP23B MRFAP1 ZNF341
ABLIM1 TMEM106B RBM4B PIGU DENND4A USP28 COMMD4 RBM20 ABHD12 SLC30A6 CABLES2 NDUFS4 GET4 GATAD1 DPY30 CASP7 TNRC18 ASB7 PSMA1 TTC27 SRP54 TRIP11 SUPT7L FDPS MTFMT
BUD31 SERPINF2 BIRC6 SNAI3-AS1 RNF207 ACSS2 CIAO2A ATPAF2 NCOA3 IDH1 CMTM8 RBAK CMBL ULK2 LINC00471 LEKR1 MTERF1 FGFR3 PPP2R2D NUDT1 GTF3C2-AS1 CCDC186 KIAA0232 RGL3 KIAA0319
TJP3 ATAD2B TMEM128 BCL2L2 MMAB DLGAP1-AS1 WNT9A CASP4 RIT1 LAMA5 SPA17 CBX6 PEX1 PPP4R3B BCL2L13 FBXL5 HYOU1 TRIM16 DDX11 PRDX5 HTATIP2 GINS1 MTA3 RAB5IF CLN6
CRPPA ITSN2 EHMT1 ADORA2B B3GNT2 EDF1 MORF4L1 ST20-MTHFS DGCR2 UBE2Q2 CRCP ETFA MTHFS FBXO15 NTN1 STRAP B4GALT5 FADS2 INO80B-WBP1 AEBP2 CERS4 IREB2 ABHD4 FHIP2A ZNF638
MAN2B2 FER1L4 CKAP5 PTRHD1 PEDS1-UBE2V1 RHNO1 RNF214 MRPL49 RTN3 PHKB NORAD NOXA1 WBP1 ANXA2 PEDS1 COX5A SCAPER IFT80 ZRANB1 STX18 LOC728975 NUCB2 SYCP2 SMAD3 PDP2
GID4 STK3 B3GALT4 LOC100129917 CIBAR1 MBTPS1 RNF31 LARP6 FECH VPS13C HARBI1 HSD17B7 DNAJC27-AS1 GPN1 CHD3 ATL3 WDR31 G6PD BABAM2 ULK3 DEF8 UBXN2A ZNF440 FLII TOP1
TGIF2-RAB5IF SEPSECS CSTF1 SLC7A11 TRPT1 NCOA1 GLCE DERA EMC9 AURKA HERC1 ARRDC1 USP40 CACUL1 ATL2 GTF2A2 LOC100288798 STRN SNX18 ACSL1 CLMN HTT PPL CENPA ACP2
ANP32A-IT1 ACOT2 LEMD2 MAP4K2 CHD2 YARS2 CWF19L2 MIR4775 RUSC1-AS1 KLHL42 TAF4 TBC1D19 AKAP9 STX5 HNRNPA2B1 ADPGK MVK CCS TXNRD1 BAD DHRS3 UVSSA HMGCS1 ADGRG1 NCOR1
PSMD7 DYNC2LI1 ZBED11 ATF7IP CSE1L ABHD17C NEK2 CCT6A3P TMEM67 AKTIP ZNF512B LOC100129518 MARCHF6 PLEKHA5 TVP23C AFG3L1P TMEM129 GNE ATP6V1B1 LOC100134368 STARD3NL RAI1 B3GNT5 ATP5ME CHRNA5
SCFD1 ZNF680 MROH8 PCGF3 FLCN GALNT6 LRP10 NUFIP2 GID8 NRDC HOMER3 PPCS RDH14 CTSV GANAB PLEKHA7 SLC2A4RG DNM1L LINC00667 CDC42BPG IL17RD JMJD4 STAU1 CALML4 MPZL3
SLC16A14 SUSD5 TLCD1 CAMK2N2 APOBEC3C SNORA50A WBP11P1 TTC31 KIF21A ZNF19 CAD BBS9 MAP2 FGFR1OP2 AP1G1 FOXC1 CPD ESRP1 ATF6 MIA2 LINC00467 PDGFC GPX4 SMC3 ANP32AP1
CCDC24 ENTPD6 CUL5 PARP2 FAM174B PGAP6 LOC646021 MANSC1 LITAF LOC399815 TTC19 DTNB FLVCR1-DT HADHA STT3A PIR SREBF1 DRG2 CDH26 SLC25A1 VEGFB BCL6 FAM193A FLJ41757 IQCE
MSL3B CPSF2 NLRX1 CCDC149 PFN2 ANKMY2 KEAP1 KRABD5 MTCH2 MAP2K2 SMC1B BCYRN1 TUBGCP5 ITFG1 C2orf68 EIPR1 DNAJB11 HSPA1L WDSUB1 GTF2IRD1P1 LRRC8E PIR-FIGF UBL7 TGFBR3L PWWP2B
SPAG16 CEBPB ALPK1 RICTOR DLG5 MARVELD3 RAB10 SQLE TMEM40 COMT ADGRF3 FTH1 RAB28 TACC3 QRICH1 SLMO2-ATP5E CAPN1 PTPRS CSK ATE1 TTC12 TSKU SLC44A2 BRMS1L CMAS
AAR2 NFXL1 NANP TADA2B RAB22A FBXO34 CNOT2 PHPT1 PGM2L1 CKLF C12orf60 CKLF-CMTM1 MIEF2 CUX1 SNX8 CYP1A1 ATP11B NEIL1 AMN1 NQO1 MROH1 SCD RAB12 LOC374443 UBAC1
SAV1 MOB3C CCDC122 PLD1 ACSL3 SLAIN2 OSBPL2 RNF181 TM7SF3 FBXW5 IKZF2 OTUD6B-AS1 SLC16A5 LOC100130093 RNASEH1 LTC4S TMEM214 ZNF267 CENPBD1P SORL1 RMDN2 RBM12B EFCAB11 CHD6 GLG1
PRSS36 HEXA-AS1 SLC7A11-AS1 LTBP2 GCFC2 ADCK1 HDGFL3 SCRN1 AMOT PPP1R26-AS1 TAPT1 TEP1 SIX4 QTMAN FAM169A ADPGK-AS1 ACADSB ZNF578 TSPAN13 DHRS7B YPEL5 TASOR ATMIN WDR11 RGL2
NFU1 SLC26A2 TFAP2C AFAP1 KLHL31 PDE5A LOC493754 LDLR WWP2 MIR4761 GOLGA4 GRHL1 ZSWIM1 PADI2 AJM1 EI24 S1PR5 RSF1 GUSB OSBPL9 SRPRA PRPSAP2 TRAF2 PHACTR2 NT5C1B-RDH14
BRI3 PER3 NINJ1 TIAL1 RIDA MAEA LYPLAL1 TCF7L2 SESTD1 EPHX1 DCUN1D1 LRPAP1 MGC15705 COG4 IFT38 TRIM54 TRMT44 NBEAL2 UFD1 PI4K2B SEPTIN7 PCP2 SF3B2 ZNRF1 UBE2V1
RHPN1-AS1 ZNF554 VPS54 CATSPER2P1 PTGR2 HAUS3 NRDE2 GCNT2 SAPCD2 FIGNL1 SAMD12 RAB3D PLPP2 TRMT112 PIGO BRAT1 ZNF319 EML5 JPT2 STAP2 NUDT9 BTBD8 DCAF6 LOC441242 TMEM258
STIM2 B3GNT7 PPP1R14B LINC01061 CD46 PTK7 COX8A PIK3R3 NHLRC3 SNORA60 AKR1C3 UROS NEDD8 GLIDR NOTCH3 PPP1R3D PARP6 NCAPD2 FBXO27 ZW10 RBL1 ERRFI1 TOP6BL MED9 TAPT1-AS1
HEXIM2 TMEM25 XRRA1 ZFTRAF1 KBTBD2 PSME4 MEAK7 MISO1 ICMT-DT KCNMB4 CSTPP1 RNF103-CHMP3 LRP12 ZNF300 SCART1 SNRPA1 RPLP1 GRHL3 SOX13 ATP13A3 SPAG4

Low expression (730):
EOLA2, CBLL1, MGC27345, SNORA32, MYSM1, MTPN, LUZP6, KCTD17, YWHAG, POP7, ZNF3, GTPBP10, MRPL16, TMEM140, METTL2B, LETM2, PMPCB, ZP3, ZNHIT1, ACTR1A, TSPAN31, BUD23, FIS1, EOLA2-DT, GCC1,
ZAN, RINT1, FAM227B, UTP18, RHEB, STMP1, POLR2J, ORC5, ATP6V1F, MIMS1, CHCHD3, TRIM35, ARPP19, MIR4685, ARMC10, UBE3C, OPN1SW, GHRL, LPIN3, TNPO3, MXD3, SNORD37, ST6GALNAC4, MKLN1, RBM23,
MARCKSL1, CS, ZNF282, ALKBH4, SRI, CD320, SEC61A2, ZFYVE27, LOC100130705, VPS16, PXMP4, EFCAB10, POM121C, IDH3B, EIF4H, ATAT1, PITRM1-AS1, PDCD11, FASTKD5, RBFOX3, LRWD1, CDIPTOSP, USP36, ATP11C, DNAJC2,
HLA-L, CALHM2, SHC4, PPRC1, ZC3HC1, BRF2, ZNF800, SLC12A9, STAR, RYR1, SNORD34, OSBP, MRM1, SEMA4G, GHDC, NRAS, CYREN, FAM185A, RND2, APOBEC3A, ABCF2, PATL1, CFAP157, KCNH4, MMP11,
TWNK, AP4E1, SMARCA4, RASA4CP, LSM8, NIFK, CASP2, NUDCD1, UBB, LSM1, ACACB, SND1, SRPK2, PABIR2, NOLC1, TAF6, SNHG16, PSMF1, COPS2, CAPZA2, POPDC2, RCC1L, MTMR9, YPEL3, PLEKHA4,
AP4M1, FUZ, LOC100630923, ZNF398, LOC100129148, ACADS, COX15, PAXIP1-AS2, ZNF22, NDUFB2, PRKRIP1, GDI2, ZNF212, HPS1, EIF3IP1, NOC3L, PSMC2, SEC16B, PARP11, PIM2, RNF138P1, RPL10, RNF111, ADISSP, ZKSCAN1,
AGAP11, SAMTOR, CUL1, POLR2M, ALDH18A1, PNCK, SNPH, SKP1P2, FAM156A, USP8, SNORD21, PITRM1, ZNF777, ZNF275, NAA10, DLD, GPD1, GALK2, STAT6, MIP, IVD, UBOX5, KLHDC10, ORC2, NIFK-AS1,
STX1B, ZNF343, KLF13, SPATC1L, ABCA15P, ACTG1, SLC35C1, PUS7, CNPY4, MRPS33, BLOC1S6, NOM1, LOC100287015, NOP16, ISCA1, SNORA8, AGK, ZNF277, LOC100289561, ARID1B, CDK5, ZFP91, SSBP1, TXNIP, LOC100133091,
RFC2, REPIN1, IMPDH1, GAL3ST4, KMT2E, NOXO1, SMIM12, RAB13, LYSMD1, GNB2, RSL24D1, PLCD1, CCDC34, KLF6, TAPBPL, LARP4B, DBF4, CYP3A5, LCOR, FLT3LG, AS3MT, CWF19L1, ARF5, ECHDC1, SNORA18,
METTL8, DOK3, ABCB8, RPEL1, CUL3, GSTK1, SNORD119, WDR37, VMA12, MCCD1, SNORA69, TTL, ARSD, SLC25A28, CD99P1, MEPCE, TTI2, BYSL, ICAM3, TRAF5, TBC1D20, ZSCAN21, CNOT4, NOP56, CORO7-PAM16,
NUB1, PRXL2B, RNA28S5, SNORA70, CSNK2A1, FCHSD1, DNAJC30, CYB5R1, RRP12, MIR4658, FBH1, MMEL1, SNORD139, GABPB1, TCN2, PINX1, MAPK8IP1, ATP5MF, POLR2J2, DUSP2, RBM17, ERICH1, GTPBP4, NDUFB2-AS1, LHB,
PPIL3, MDH2, TMEM70, MAPDA, SNRPB, STAG3L2, DTWD1, CDC123, DHX58, GRAMD1A, HAUS7, SNORD101, BORCS7-ASMT, EZH2, SUFU, GSDMD, CAMK2A, ATP5MK, NUP205, CCDC90B, DDRGK1, TAF1D, MRPS26, ITPA, FHIT,
CD14, VKORC1, MAK16, NOL6, RBM28, SNORA44, NPM3, KCNK7, NACAD, MRPL43, TM2D2, SLC35B4, CHUK, KASH5, POLR2J3, ARL16, CD4, FLNC, ZNF746, PSMB8, USP50, SRRM5, LUC7L2, SLC25A14, RRP8,
GCOM1, FKBP1A, NUDT5, LOC124685, TSC22D4, BZW1, SNORD32A, ZNF428, SOX12, RPL36A, TRIM26, PTPRA, ZNF546, KLHL26, SLC27A3, COPG2, MBLAC1, ZDHHC14, SLC25A20, PLOD3, FKBP7, TRAPPC14, KMT2E-AS1, SSC4D, TMUB1,
LOC100507412, NRF1, LINC00852, SYPL1, TRIM24, LOC100049716, PRDM4, FAXDC2, HNRNPAB, SECISBP2L, LOC100652897, RNF41, SNHG8, SLC4A2, MIR4723, DESI1, RPL41, TRANK1, MIR3654, UPK3BL1, CTPS1, SNORA73A, NDUFA5, ARL17A, MAP3K12,
NSFL1C, DUSP1, FBXL13, AGAP3, URM1, BIN3, MUC12, S100A6, PGAM1, SCO2, ARHGEF25, CXorf38, COPS6, C1QTNF9B, EXOC4, GEM, CA5BP1, PFKM, PCGF6, VPS37A, AQP3, RARRES1, SSRP1, EOLA1, SAMD9L,
DDX60L, LOC727896, BOLA2, PODXL2, MIR4721, NAB2, PRELID1, LENG9, SNORA53, SNORA1, ZNF513, ZNF747, GNAI2, DUS4L, SAP30BP, N4BP2L1, PROCR, LOC100294341, PLCB2, ZDHHC16, TMEM60, VMA21, LEO1, SNORD35A, FKBP1A-SDCBP2,
PPP1R35, DYRK1B, HAGHL, WDR91, CHMP7, SNORD36B, COG5, FBXL15, SLC25A40, GABPB1-AS1, CIAO1, UBA6-DT, FKBP1B, BFSP2, DPCD, PFKFB3, CHCHD5, LMBR1, CCDC74A, SNORD76, ATP6V0A2, SNORD86, RN7SL1, SNORD99, PABIR3,
IFRD1, URB1, POLR3D, IFT56, KMT2C, RRP1B, MPP1, GPX1, ARHGAP45, SIK1, DDX31, LRFN4, MARS2, MRAP, LAS1L, DMTF1, GOSR2, ZFP91-CNTF, HECTD3, RPL21, RPL9, EIF1AX, ZNF596, ADGRV1, BAG4,
KAZALD1, CORO7, MACROD2, SGK2, MX2, SULT1A1, KIAA0930, DND1, STAT5A, OGA, CTSF, STK35, DCAF13P3, DCTN5, POLR1C, LPCAT1, PMS2P3, PDE6G, RAB27A, KLF10, DPY19L3, CD37, CRSP8P, PRAF2, TMEM209,
ORC4, SNORD6, NRSN2, TNFRSF14, RPS4X, DPM2, REEP2, CLEC16A, TFB1M, FUNDC2, MED10, RPL12, GLRX2, ATP6V1B2, CNOT7, CACNA1H, H3-3B, SNORA16A, TM9SF4, ARMH3, SLC6A16, POLR2D, IRF7, XPO6, MON1A,
RPS6KL1, TRIM4, GDF11, SPAG17, SPATA6L, BDH2, EP400P1, MGRN1, SNORD104, RSU1, LOC100507071, NCKAP5L, MGC16275, DNM1P35, EFTUD2, SNORD5, SNORD80, SNORA3B, SLC29A1, SSBP3, ZNF786, ASMTL-AS1, LINC01963, MTMR7, ZNF783,
ST7, ENTPD7, ASPHD1, LINC01003, GSTP1, THEMIS2, RAB35, TMEM201, APTR, DNAJC12, ZMIZ1, TKTL1, GLMP, PMM1, YRDC, TMEM243, IFI27L2, BLOC1S2, JPX, PRPS1, CLIC2, LOC100130331, TCF7, CD27, GABPB1-IT1,
SNHG3, SARNP, KLHDC8B, TP53TG1, ATG4A, SNORD83B, TASOR2, SNORA24, INTS9, TEAD2, SLC25A3, SNORD75, STYXL1, GSTM1, IDI2, RPL28, ST7-AS1, P2RX6, PARVB, LOC100505564, ZC3HAV1, STRIP2, TLK2, LY6G5C, ZFP69,
MAPK6, CHRNB2, CENPB, ARHGAP24, CAMK1, HIF1AN, SLC39A14, TCF12, RPS18, TRIM8, JAK3, SNORD100, CPSF4, LAMTOR4, LRRC59, RABL3, MPC1, RABEPK, CYB561D2, NLRP9, FBXO25, HCG11, DCAF4, TAF5, HSPA12B,
SH2D2A, CASD1, LRRC37A3, LOC202181, SPEF1, CSNK2A3, TRABD2A, STX2, LEAP2, AP1S1, GFM1, SNORD60, WDR3, SERHL, RPSA, ARHGAP17, SMIM30, MED26, MKLN1-AS, SNORA40, TNRC6C, GOT1, YY2, DNAJC9-AS1, MTAP,
CIART, LY75-CD302, AP2A1, ANAPC5, PAXIP1, ARHGDIA, TSPOAP1-AS1, MIR1307, UBOX5-AS1, TUFM, PAX8, MIR1304, KIN, NHLRC4, FKBP11, TSGA13, CELF5, AKAP5, GRB2, PTPRG, UBE2I, CHPF2, RNF34, ARHGAP44, CA12,
SCN1B, PARP3, GNB5, PRR7-AS1, PRKAB1, FASTKD1, OPTN, DLL3, TMEM106A, TNFRSF1B, CDIP1, PAM16, DAGLB, CCDC28B, SLC27A4, H3-5, SPDYE3, AMDHD1, PLPBP, ZNF324, MRPL10, HPS6, YWHAH, ZNF584, CROT,
CCDC25, DPH2, TNFSF12, CFAP45, EIF2B1, PTRH1, NASP, PEX6, PARP10, KLHL21, ENTPD1, SNORD1C, SNORD102, LOC653739, PNPLA8, EXOSC1, SNORD55, AP1M1, DLEC1, DGKE, SRRT, PPP4R1L, LOC100128361, ANK1, NEXN-AS1,
UBE2G2, NXT1, AEN, PKD2L2, DERL3

Gene set: H322T
cell line derived from lung (Klijn et al., Nat. Biotechnol., 2015)
